Organism: Gallus gallus
Source: miRDB v6.0
Method: targets predicted by MirTarget, scored from 50 to 100; a score above 80 is most likely real

Predicted targets, score 80 to 90 (168):
ABCG8 ADGRL3 ANKS1A ANO10 ANP32B APOPT1 ARHGAP20B ARL16 ARL6IP5 ATF6B ATG13 ATP2A2 ATP8B4 B3GNT9 B4GALT4 BBS4 BCS1L BEND4 CCDC169 CCDC43 CCL35 CCNG2 CD93 CDC50A CEP97
CLIC5 CLIP2 CLRN3 COL11A1 CRB2 CREB3L4 CRTC1 CYP46A1 DAAM2 DAB2IP DCUN1D3 DNAJC12 EFCC1 ELK4 EPHA3 ESRRB EVA1B FAM20B FAM46C FAM60A FAM84B FAN1 FBXL3 FLNB GABRD
GALK2 GATB GINS3 GPR180 GRID1 HIVEP3 HLF HMGCR HOATZ HOOK3 HS6ST1 HTT INKA2 INO80D IQSEC1 IQSEC3 IRF4 KCNA5 KCNV1 KLF5L KLHDC8A KPNB1 LHPP LOC101747799 LOC107053163
LOC419250 LRRC7 MANEAL MBP MCAM MCMBP MLEC MTNAP1 NCDN NCLN NECAB3 NMT2 NOL4L NPM3 NT5C2 NTN3 NTRK2 OPHN1 ORAI2 ORMDL3 P2RX5 PDPK1 PDZD2 PLAGL2 PLCL1
PLCXD2 PLEKHJ1 POLR2J PPFIBP1 PPM1A PPP4R3B PRDM11 PRKAA2 PTGS1 PXDNL RAD52 RALGAPA1 RALGAPA2 RALY RBM10 RBSN RD3 RMND5A RNF165 RNF20 RNF216 RSRC2 SCRN3 SETD6 SHOX2
SKP1 SLC12A8 SLC2A13 SLC35E1 SLC38A12 SMARCE1 SMIM15 SOCS6 SPATS2L SPOPL SSR1 ST3GAL5 STARD13 STK26 SYCN SYTL5 TFDP2 TLCD3A TMED2 TMEM161B TMEM182 TPRN TRH TVP23B UBASH3B
UCK1 UNC5D USB1 USE1 USP12-like VASH1 WDR31 WDR4 WDR47 WISP2 XKR6 ZBTB18 ZDHHC22 ZFAND5 ZMAT4 ZNF365 ZNF512B ZNF76

Predicted targets, score 90 to 100 (76):
- GNB1 (G protein subunit beta 1)
- MBNL3 (muscleblind like splicing regulator 3)
- GPR12 (G protein-coupled receptor 12)
- STOML3 (stomatin like 3)
- COQ5 (coenzyme Q5, methyltransferase)
- UBE2O (ubiquitin conjugating enzyme E2 O)
- FAM117B (family with sequence similarity 117 member B)
- NUFIP2 (NUFIP2, FMR1 interacting protein 2)
- CZIB (CXXC motif containing zinc binding protein)
- RIMS3 (regulating synaptic membrane exocytosis 3)
- REPS2 (RALBP1 associated Eps domain containing 2)
- TTC7A (tetratricopeptide repeat domain 7A)
- KCNK13 (potassium two pore domain channel subfamily K member 13)
- PTBP3 (polypyrimidine tract binding protein 3)
- LOC101748867 (zonadhesin-like)
- LARP4B (La ribonucleoprotein domain family member 4B)
- TBL1XR1 (transducin beta like 1X receptor 1)
- COL8A2 (collagen type VIII alpha 2 chain)
- DHX30 (DExH-box helicase 30)
- ZHX3 (zinc fingers and homeoboxes 3)
- KLF12 (Kruppel-like factor 12)
- MEGF11 (multiple EGF like domains 11)
- HOMER1 (homer scaffolding protein 1)
- CAMK1D (calcium/calmodulin dependent protein kinase ID)
- SH3PXD2A (SH3 and PX domains 2A)
- UCP3 (uncoupling protein 3)
- KIAA1958 (KIAA1958)
- CACNB4 (calcium voltage-gated channel auxiliary subunit beta 4)
- TTLL5 (tubulin tyrosine ligase like 5)
- TMEM255A (transmembrane protein 255A)
- MAB21L4 (mab-21 like 4)
- RFESD (Rieske Fe-S domain containing)
- STXBP4 (syntaxin binding protein 4)
- SLC37A3 (solute carrier family 37 member 3)
- GRIK3 (glutamate ionotropic receptor kainate type subunit 3)
- CMBL (carboxymethylenebutenolidase homolog)
- SYK (spleen associated tyrosine kinase)
- DPP7 (dipeptidyl peptidase 7)
- ZBTB20 (zinc finger and BTB domain containing 20)
- RERG (RAS like estrogen regulated growth inhibitor)
- STK32B (serine/threonine kinase 32B)
- RNF24 (ring finger protein 24)
- KAT6B (lysine acetyltransferase 6B)
- HRH1 (histamine receptor H1)
- DNAAF5 (dynein axonemal assembly factor 5)
- NR6A1 (nuclear receptor subfamily 6 group A member 1)
- RFLNA (refilin A)
- TMEM9 (transmembrane protein 9)
- DCBLD1 (discoidin, CUB and LCCL domain containing 1)
- NRG2 (neuregulin 2)
- CLVS1 (clavesin 1)
- GPR161 (G protein-coupled receptor 161)
- INPP5E (inositol polyphosphate-5-phosphatase E)
- UBXN2A (UBX domain protein 2A)
- RFX7 (regulatory factor X7)
- NCAPD2 (non-SMC condensin I complex subunit D2)
- EFL1 (elongation factor like GTPase 1)
- SCUBE3 (signal peptide, CUB domain and EGF like domain containing 3)
- SERPINB5 (serpin family B member 5)
- PNN (pinin, desmosome associated protein)
- PPM1L (protein phosphatase, Mg2+/Mn2+ dependent 1L)
- SELENON (selenoprotein N)
- TUBB1 (tubulin beta 1 class VI)
- TTC39A (tetratricopeptide repeat domain 39A)
- PAPOLB (poly(A) polymerase beta)
- RGCC (regulator of cell cycle)
- TMEM86A (transmembrane protein 86A)
- TAOK1 (TAO kinase 1)
- TGFBR2L (transforming growth factor beta receptor 2 like)
- TSHZ2 (teashirt zinc finger homeobox 2)
- DNAJC3 (DnaJ heat shock protein family (Hsp40) member C3)
- SBF1 (SET binding factor 1)
- PGM5 (phosphoglucomutase 5)
- ARF4 (ADP ribosylation factor 4)
- KPNA4 (karyopherin subunit alpha 4)
- ESCO1 (establishment of sister chromatid cohesion N-acetyltransferase 1)

Transcript models since retired from RefSeq, score 80 or more (192):
NM_001168007, XM_003641695, XM_003642601, XM_003642808, XM_004935019, XM_004935020, XM_004935021, XM_004935336, XM_004935380, XM_004936544, XM_004936887, XM_004936888, XM_004936892, XM_004937167, XM_004937722, XM_004937723, XM_004937725, XM_004937731, XM_004938345, XM_004942952, XM_004944592, XM_004944731, XM_004948063, XM_015272706, XM_015273517,
XM_015273527, XM_015273565, XM_015273973, XM_015274391, XM_015274464, XM_015274682, XM_015274836, XM_015275289, XM_015275290, XM_015275293, XM_015275302, XM_015275434, XM_015275791, XM_015276256, XM_015276715, XM_015276939, XM_015276940, XM_015276941, XM_015276942, XM_015276943, XM_015277248, XM_015277498, XM_015277501, XM_015277502, XM_015277519,
XM_015277555, XM_015277663, XM_015278140, XM_015278173, XM_015278174, XM_015278175, XM_015278176, XM_015278177, XM_015278178, XM_015278179, XM_015278245, XM_015278246, XM_015278247, XM_015278248, XM_015278249, XM_015278253, XM_015278254, XM_015278255, XM_015278489, XM_015278565, XM_015278566, XM_015278660, XM_015278743, XM_015279578, XM_015279848,
XM_015280494, XM_015280530, XM_015280698, XM_015280964, XM_015281041, XM_015282141, XM_015283384, XM_015283389, XM_015283801, XM_015283803, XM_015283863, XM_015283865, XM_015284488, XM_015284974, XM_015284975, XM_015285058, XM_015285256, XM_015285319, XM_015285532, XM_015285774, XM_015285775, XM_015285817, XM_015285889, XM_015285890, XM_015285912,
XM_015285916, XM_015285918, XM_015285939, XM_015285966, XM_015286513, XM_015286804, XM_015287112, XM_015287225, XM_015287376, XM_015287377, XM_015288302, XM_015288303, XM_015288644, XM_015288658, XM_015288794, XM_015288799, XM_015288805, XM_015288813, XM_015289414, XM_015289608, XM_015289969, XM_015290281, XM_015290333, XM_015290335, XM_015290338,
XM_015290341, XM_015290421, XM_015291089, XM_015291090, XM_015291091, XM_015291092, XM_015291093, XM_015291385, XM_015291828, XM_015291830, XM_015291831, XM_015291834, XM_015291835, XM_015292012, XM_015292235, XM_015292237, XM_015292238, XM_015292240, XM_015292241, XM_015293042, XM_015293123, XM_015293124, XM_015293146, XM_015293332, XM_015293455,
XM_015293464, XM_015293465, XM_015294172, XM_015294493, XM_015294747, XM_015294808, XM_015294823, XM_015295709, XM_015295836, XM_015295837, XM_015295958, XM_015296111, XM_015296424, XM_015296425, XM_015296427, XM_015296428, XM_015296429, XM_015296430, XM_015296458, XM_015296519, XM_015296632, XM_015296633, XM_015296781, XM_015297107, XM_015297573,
XM_015297791, XM_015297840, XM_015298140, XM_015298143, XM_015298144, XM_015298145, XM_015298146, XM_015298150, XM_015298210, XM_015299011, XM_015299788, XM_015300001, XM_015300078, XM_414155, XM_415619, XM_419313, XM_422162

microRNA: gga-miR-12239-3p
